# negative regulation of vasoconstriction (GO:0045906)

Organism: Homo sapiens
Source: miEAA, GO Annotations indirect mature

microRNAs (126):
hsa-miR-135b-5p, hsa-miR-128-3p, hsa-miR-126-3p, hsa-miR-20a-5p, hsa-miR-329-5p, hsa-miR-181a-5p, hsa-miR-6884-5p, hsa-miR-380-3p, hsa-miR-4664-5p, hsa-miR-4651, hsa-miR-1304-3p, hsa-miR-6737-5p, hsa-miR-92b-3p, hsa-miR-5087, hsa-miR-382-5p, hsa-miR-26a-5p, hsa-miR-100-5p, hsa-miR-93-3p, hsa-miR-3174, hsa-miR-670-3p, hsa-miR-573, hsa-miR-4716-5p, hsa-miR-125b-1-3p, hsa-miR-19b-3p, hsa-miR-2467-5p,
hsa-miR-485-5p, hsa-miR-5697, hsa-miR-541-3p, hsa-miR-4670-3p, hsa-miR-877-3p, hsa-miR-7850-5p, hsa-miR-4676-3p, hsa-miR-660-5p, hsa-miR-6736-3p, hsa-miR-3975, hsa-miR-302b-5p, hsa-miR-93-5p, hsa-miR-3978, hsa-miR-27b-3p, hsa-miR-6881-3p, hsa-miR-938, hsa-miR-135a-5p, hsa-miR-655-3p, hsa-miR-130a-3p, hsa-miR-192-5p, hsa-miR-4772-3p, hsa-miR-4465, hsa-miR-26b-5p, hsa-miR-1238-3p, hsa-miR-4666a-3p,
hsa-miR-6747-5p, hsa-miR-654-5p, hsa-miR-338-5p, hsa-miR-411-3p, hsa-miR-181c-5p, hsa-miR-1297, hsa-miR-6890-3p, hsa-miR-29b-2-5p, hsa-miR-544a, hsa-miR-892c-3p, hsa-miR-6819-5p, hsa-miR-4495, hsa-miR-374c-5p, hsa-miR-302f, hsa-miR-500b-3p, hsa-miR-32-5p, hsa-miR-452-5p, hsa-miR-302d-5p, hsa-miR-302c-3p, hsa-miR-21-5p, hsa-miR-4693-5p, hsa-miR-608, hsa-miR-6780a-3p, hsa-miR-3121-3p, hsa-miR-633,
hsa-miR-550b-3p, hsa-miR-3662, hsa-miR-6742-5p, hsa-miR-127-5p, hsa-miR-19a-3p, hsa-miR-519d-3p, hsa-miR-92a-2-5p, hsa-miR-921, hsa-miR-379-3p, hsa-miR-520d-5p, hsa-miR-7-5p, hsa-miR-4464, hsa-miR-6769a-5p, hsa-miR-92a-3p, hsa-miR-125b-5p, hsa-miR-215-5p, hsa-miR-17-5p, hsa-miR-6886-3p, hsa-miR-365b-3p, hsa-miR-7111-3p, hsa-miR-3616-5p, hsa-miR-3613-3p, hsa-miR-548c-3p, hsa-miR-4456, hsa-miR-6769b-5p,
hsa-miR-6787-3p, hsa-miR-2277-3p, hsa-miR-3120-3p, hsa-miR-181d-5p, hsa-miR-6812-5p, hsa-miR-106b-5p, hsa-miR-153-3p, hsa-miR-103a-2-5p, hsa-miR-129-5p, hsa-miR-181b-5p, hsa-miR-342-5p, hsa-miR-6509-5p, hsa-miR-3140-3p, hsa-miR-6800-3p, hsa-miR-365a-3p, hsa-miR-4748, hsa-miR-4316, hsa-miR-27a-3p, hsa-miR-3924, hsa-miR-20b-5p, hsa-miR-4462, hsa-miR-524-5p, hsa-miR-100-3p, hsa-miR-490-5p, hsa-miR-3615,
hsa-miR-3188
